# PMC9528698-NIHMS1835045-supplement-Supp Table 44 12.Xlsx-Control TTN-Gene TTN

Organism: Homo sapiens
Source: Enrichr library Rummagene kinases
Set type: gene sets mined from supplementary tables of open-access papers
Resource: https://rummagene.com/

Genes (10):
- CKAP2 (cytoskeleton associated protein 2)
- LRP4 (LDL receptor related protein 4)
- MKRN3 (makorin ring finger protein 3)
- PSIP1 (PC4 and SRSF1 interacting protein 1)
- RHOT2 (ras homolog family member T2)
- SLC2A14 (solute carrier family 2 member 14)
- SLC2A3 (solute carrier family 2 member 3)
- SRGN (serglycin)
- THBS1 (thrombospondin 1)
- TMSB4X (thymosin beta 4 X-linked)

Study: PMC9528698
